rectal prolapse
Rattus norvegicus, Rat Genome Database disease ontology annotations

Protrusion of the rectal mucous membrane through the anus. There are various degrees: incomplete with no displacement of the anal sphincter muscle; complete with displacement of the anal sphincter muscle; complete with no displacement of the anal sphincter muscle but with herniation of the bowel; and internal complete with rectosigmoid or upper rectum intussusception into the lower rectum.

Identifier: DOID:9307
Synonyms: anus prolapse; rectum procidentia
Parent terms: is a rectal disease; is a Pelvic Organ Prolapse
Evidence codes: ISO sequence orthology

Genes annotated directly (2):
- Asxl3 (ASXL transcriptional regulator 3): ISO from ClinVar PMID:25741868
- Zmym2 (zinc finger MYM-type containing 2): ISO from ClinVar PMID:25741868
